teratoma
Drosophila melanogaster, Alliance of Genome Resources disease annotations

A germ cell and embryonal cancer that is an encapsulated tumor with tissue or organ components resembling normal derivatives of all three germ layers.

Identifier: DOID:3307
Synonyms: dysembryoma; dysembryomas; teratoid tumor; teratoid tumors; teratomas
Parent terms: is a germ cell and embryonal cancer
Child terms with annotated genes: atypical teratoid rhabdoid tumor (2); mature teratoma (4)
Evidence codes: IEA electronic annotation

Associated genes (4):
- awd (abnormal wing discs): implicated via orthology, IEA based on NME1 (Hsa), NME2 (Hsa)
- Pgm1 (Phosphoglucose mutase 1): implicated via orthology, IEA based on PGM1 (Hsa)
- arm (armadillo): marker via orthology, IEA based on CTNNB1 (Hsa)
- nst (nesthocker): implicated via orthology, IEA based on PGM3 (Hsa)

Further genes annotated to more specific terms (6):
- dally (division abnormally delayed)
- foxo (forkhead box, sub-group O)
- Ptx1 (Ptx1)
- Ras85D (Ras oncogene at 85D)
- Smox (Smad on X)
- Snr1 (Snf5-related 1)
